# abnormality of epiphysis morphology

Organism: Homo sapiens
Source: Harmonizome dataset HPO Gene-Disease Associations
Set type: phenotype
Association: gene-phenotype associations by mapping disease genes to disease phenotypes
Measurement: association by data aggregation

An anomaly of epiphysis, which is the expanded articular end of a long bone that developes from a secondary ossification center, and which during the period of growth is either entirely cartilaginous or is separated from the shaft by a cartilaginous disk. (Human Phenotype Ontology, HP_0005930)

Genes (168):
CCN6, MGP, CHST3, SLCO2A1, CA2, NEU1, ORC6, EXT1, RNU4ATAC, ORC1, DYNC2H1, SCN9A, MMP9, BMP2, PEX14, PLOD3, AGPS, THRB, SMARCA2, ERCC8, COL9A2, CPAP, POC1A, PIK3R1, KIF7,
PRDM5, FGF9, IFT122, CDKN1C, ADAMTSL2, CDT1, DYM, COL11A2, COL9A1, OCRL, CYP27B1, CEP164, B3GALT6, SALL1, HSPG2, SRCAP, PEX6, DDR2, KIF22, ACAN, HOXA13, PEX12, CEP152, INPPL1, TNFSF11,
PTPN11, NSDHL, WDR19, FLNA, FGFR3, WNK1, COMP, CLCN7, CEP290, ORC4, LBR, COL10A1, SLC26A2, KIF1A, GDF5, SHOX, NOG, ARSB, TBX4, PEX2, PIGL, ARID1B, TBX2, CANT1, PEX11B,
DYNC2I2, HPGD, TRAPPC2, PHYH, GGCX, TRPS1, EIF2AK3, CREBBP, PEX7, SLC34A3, COL2A1, CYP19A1, TREM2, NKX3-2, ATRIP, PEX3, IFT80, PDE4D, DYNC2I1, NPHP1, IHH, RMRP, SLC39A13, IDUA, DHCR7,
NPHP3, MMP13, CTSK, TMEM165, RBBP8, SBDS, LEMD3, COL11A1, FBN1, GNPTG, TRPV4, COL9A3, PTH1R, MATN3, VDR, GALNS, FLNB, NPR2, SDCCAG8, SMAD4, GNPAT, EVC2, TCIRG1, BPNT2, CLCN5,
PEX26, IQCB1, GORAB, XYLT1, PORCN, CYP2R1, EBP, EVC, INVS, PEX19, TTC21B, GUSB, RAB23, PEX16, TYROBP, IFT172, ACP5, RET, RETREG1, MAFB, PEX10, SMARCAL1, PEX13, RUNX2, ZNF469,
ATR, PRKAR1A, OFD1, ERCC6, ARSL, MMP14, GPX4, SNX10, PEX1, PCNT, BMPR1B, MMP2, PYCR1, GLB1, IFT140, CDC6, NPHP4, PEX5

Link: http://compbio.charite.de/hpoweb/showterm?id=HP:0005930
